# Heme peroxidases (HPX)

Organism: Drosophila melanogaster
Source: FlyBase gene groups

Members (10):
- Irc (Immune-regulated catalase)
- Pxt (Peroxinectin-like)
- CG42331 (uncharacterized protein)
- CG10211 (uncharacterized protein)
- Duox (Dual oxidase)
- Pxd (Peroxidase)
- Pxn (Peroxidasin)
- cysu (Curly Su)
- CG4009 (uncharacterized protein)
- cd (cardinal)

Identifier: FBgg0001776
Parent terms: subgroup of Peroxidases (PX)
